GO term: transaminase activity
Species: Danio rerio
Database: Gene Ontology annotations
Description: Catalysis of the transfer of an amino group to an acceptor, usually a 2-oxo acid.
Identifier: GO:0008483
Synonyms: aminotransferase activity
Parent terms: is a transferase activity, transferring nitrogenous groups
Child terms with annotated genes: L-ornithine transaminase activity (1); L-kynurenine:2-oxoglutarate transaminase activity (5); 4-aminobutyrate:2-oxoglutarate transaminase activity (1); (S)-3-amino-2-methylpropionate:2-oxoglutarate transaminase activity (1); L-kynurenine:glyoxylate transaminase activity (3); L-2-aminoadipate:2-oxoglutarate transaminase activity (1); amino acid transaminase activity (10)
Aspect: molecular function
Evidence codes: IEA electronic annotation

Genes annotated directly: enables, IEA (8):
- aadat (aminoadipate aminotransferase)
- got1l1 (glutamic-oxaloacetic transaminase 1 like 1)
- got2a (glutamic-oxaloacetic transaminase 2a, mitochondrial)
- gpt (glutamic--pyruvic transaminase)
- gpt2 (glutamic--pyruvic transaminase 2)
- gptl (glutamic--pyruvic transaminase-like)
- si:ch211-217a12.1 (si:ch211-217a12.1)
- tat (tyrosine aminotransferase)

Further genes annotated to more specific terms (7):
abat, bcat2, gfpt1, kyat1, kyat3.1, kyat3.2, oat
